Gene list: PMC5974201-Data Sheet 1.XLS-Ageing Vs AD Down-Node1
Species: Homo sapiens
Database: Enrichr library Rummagene signatures
Study: PMC5974201
Set type: gene sets mined from supplementary tables of open-access papers
Resource: https://rummagene.com/

Labelled down (170):
NDUFA5, ACVR1, USP43, RANBP2, HPRT1, HMGCL, YES1, PRKCG, MMP7, TRAF3, AKT1S1, CASK, EGR1, PTK2B, JUN, TSG101, UCHL5, BNIPL, ARPC3, POLR3A, CDS2, RAB3A, PMVK, TGFB1, PACSIN1,
CSNK2B, RPLP1, RAN, TBP, TLN1, B2M, ACTN1, USP14, REST, AK5, LPL, TUBB, RASGRF2, TRIP13, STX1A, SST, CTCF, SUB1, GRB2, BDNF, EPS15, HRAS, PIN1, VHL, SH3GL2,
PRKCZ, UBE2I, TAF1L, TP53, CDC42, SHH, SPRY1, RABAC1, APP, FHL2, VEGFA, CHRNA4, PRMT5, ENTPD6, SNAP25, WDR20, SPI1, VDAC1, USF1, YWHAG, DDX24, GAD1, ARHGAP29, TBPL1, ACTN2,
RPS6KA2, KCNQ2, PPP2R1A, TUBB2A, ATXN2, CALR, E2F4, ENTPD4, ACTB, MEF2C, AP2A2, PPP2CA, SMARCA4, CPNE4, GNAS, YWHAH, CTBP2, BRCA1, UBB, SYN1, UBC, PLCD4, STAT3, EXOSC6, CDC37,
CCNB1, COPS5, UBE2N, HIF1A, PLAUR, ZW10, NPR2, SRF, EP300, EIF1B, TTK, GAPDH, PPP3CA, ITGA7, ZFPM2, KCNH2, PPME1, GRK5, TRADD, ENTPD5, BTRC, VLDLR, PUF60, PSMA3, RGS2,
NME1, CHD3, CLTC, CHGB, PRMT1, YWHAQ, TRAF6, C1QBP, PLK1, DLG4, SMC3, TERF2IP, RNPS1, ALDOA, TBK1, HK1, AP2M1, STXBP1, NCALD, NDEL1, SH3GL3, UCHL1, UBE2NL, RFX5, SRC,
RNF126, VASP, MAP2K1, MAGED1, TRIM28, NUP93, KRT18, TAF1, RAC1, GTF2B, ALDOC, TAC1, TYRO3, PRKACA, DNM1, PJA1, XRCC6, CDK5, GMPS, PDHA1
